PMS2 (Homo sapiens): relations recorded in curated interaction databases

PMS2 interacts with ABCA2 (IntAct/BioGRID) [PMID 26496610]; AIFM1 (BioGRID) [PMID 17148452]; AKT1 (IntAct/BioGRID) [PMID 24412244]; ANP32B (IntAct/BioGRID) [PMID 24412244]; ATAD3A (BioGRID) [PMID 17148452]; ATF2 (BIND) [PMID 15546613]; BRCA1 (BioGRID) [PMID 25184681, 29656893]; BRCA2 (BioGRID) [PMID 17148452]; BRIP1 (IntAct/BioGRID) [PMID 17148452, 17581638, 20978114, 22968820, 26496610, 34591612]; CCDC180 (IntAct/BioGRID) [PMID 24412244]; CLSPN (BioGRID) [PMID 20029092]; COPB1 (BioGRID) [PMID 17148452]; COPG1 (BioGRID) [PMID 17148452]; COPG2 (BioGRID) [PMID 17148452]; CRYAA (BioGRID) [PMID 24453475]; CTR9 (IntAct/BioGRID) [PMID 26496610]; CYLD (BioGRID) [PMID 17148452]; DDB1 (BioGRID) [PMID 17148452]; E2F1 (BIND) [PMID 11799067]; E2F4 (BIND) [PMID 11799067, 15525513, 15782160]; EXO1 (BIND/BioGRID/HPRD) [PMID 11427529, 17148452]; FAN1 (IntAct/BioGRID) [PMID 17148452, 20603015, 20603073, 25659891, 26496610, 27880917 and 1 more]; FANCC (IntAct/BioGRID) [PMID 24412244]; FANCD2 (BioGRID) [PMID 34469738]; FANCI (BioGRID) [PMID 34469738].
PMS2 interacts with FLI1 (BIND) [PMID 15735734]; FRMD6 (IntAct) [PMID 28514442]; FSCN1 (IntAct) [PMID 20603015]; FYN (IntAct/BioGRID) [PMID 26496610]; GALNT12 (IntAct/BioGRID) [PMID 24412244]; GCM1 (BIND) [PMID 15864327]; H2BC10 (IntAct/BioGRID) [PMID 25281560]; H2BC4 (IntAct/BioGRID) [PMID 25281560]; H2BC6 (IntAct/BioGRID) [PMID 25281560]; H2BC7 (IntAct/BioGRID) [PMID 25281560]; H2BC8 (IntAct/BioGRID) [PMID 25281560]; HNF4A (BIND) [PMID 14988562]; JUN (BIND) [PMID 15546613]; KMT2A (BIND) [PMID 15960974]; KPNA2 (BioGRID) [PMID 17148452]; KPNB1 (BioGRID) [PMID 17148452]; LMNA (BioGRID) [PMID 22939629]; MCM3 (BioGRID) [PMID 17148452]; MEOX2 (BioGRID) [PMID 32296183]; MLH1 (BIND/IntAct/DIP/BioGRID/HPRD) [PMID 10037723, 10748159, 11292842, 11429708, 11793469, 12584560 and 25 more]; MLH3 (IntAct) [PMID 11292842]; MMS19 (BioGRID) [PMID 17148452]; MSH2 (BioGRID/HPRD) [PMID 10748159, 12799449, 17148452]; MSH3 (BioGRID) [PMID 17148452]; MSH6 (BioGRID/HPRD) [PMID 10748159, 12799449, 17148452].
PMS2 interacts with NPM1 (IntAct/BioGRID) [PMID 30021884]; NSF (BioGRID) [PMID 22939629]; NSUN2 (BioGRID) [PMID 17148452]; PARD6A (IntAct/BioGRID) [PMID 26496610]; PCNA (BioGRID) [PMID 15225546, 17148452, 28439008]; PIK3C2A (BioGRID) [PMID 17148452]; PLEKHA4 (BioGRID) [PMID 31091453]; PMS1 (IntAct) [PMID 11292842]; POLR1H (IntAct/BioGRID) [PMID 26496610]; POLR2A (BIND) [PMID 15899964]; PPP2CA (BioGRID) [PMID 17148452]; PPP2CB (IntAct/BioGRID) [PMID 24412244]; PRKDC (BioGRID) [PMID 17148452]; PRKN (BioGRID) [PMID 35256949, 35509820]; PRNP (BioGRID) [PMID 36543142]; PSD2 (BioGRID) [PMID 17148452]; PSD3 (BioGRID) [PMID 17148452]; PSMC1 (BioGRID) [PMID 17148452]; PSMC2 (BioGRID) [PMID 17148452]; PSMC3 (BioGRID) [PMID 17148452]; PSMC6 (BioGRID) [PMID 17148452]; PSMD5 (BioGRID) [PMID 17148452]; RARA (BioGRID) [PMID 30021884]; RASA1 (IntAct/BioGRID) [PMID 24412244]; RBL2 (BIND) [PMID 15525513].
PMS2 interacts with REXO2 (BioGRID) [PMID 26344197]; RFC2 (BioGRID) [PMID 17148452]; RUVBL1 (BioGRID) [PMID 17148452]; RUVBL2 (BioGRID) [PMID 17148452]; SFRP4 (IntAct/BioGRID) [PMID 24412244]; SIM2 (BIND) [PMID 11782478]; SLC16A3 (BioGRID) [PMID 22939629]; SMARCA4 (BioGRID) [PMID 17148452]; SPRTN (BioGRID) [PMID 23042605]; SUZ12 (BIND) [PMID 15225548]; TAF1 (BIND) [PMID 15899964]; TLK2 (IntAct) [PMID 33323470]; TOPBP1 (BioGRID) [PMID 20029092]; TP53 (BioGRID) [PMID 32807901]; TP73 (IntAct/DIP/BioGRID) [PMID 12601175, 18768816]; TRIM29 (BioGRID) [PMID 26095369]; TRIM67 (BioGRID) [PMID 36215168]; TRMO (IntAct/BioGRID) [PMID 24412244]; UBC (BioGRID) [PMID 17148452, 28190767]; UBR5 (BioGRID) [PMID 17148452]; VPS26C (IntAct) [PMID 35914814]; XPA (IntAct/BioGRID) [PMID 24412244]; XPO1 (BioGRID) [PMID 17148452]; XRCC3 (IntAct/BioGRID) [PMID 26496610]; ZNF189 (IntAct/BioGRID) [PMID 24412244].
PMS2 is in a complex with EXO1 (CORUM) [PMID 11427529, 14676842]; MLH1 (CORUM) [PMID 7892206, 9469823, 10748105, 10748159, 11427529, 11441019 and 2 more]; MSH2 (CORUM) [PMID 9469823, 10748159, 11441019, 16204460]; MSH6 (CORUM) [PMID 10748159, 11441019, 16204460]; PCNA (CORUM) [PMID 9469823, 16204460].